developmental and epileptic encephalopathy 102
Xenopus tropicalis, Alliance of Genome Resources disease annotations

A developmental and epileptic encephalopathy characterized by global developmental delay and severe to profoundly impaired intellectual development with inability to walk or speak that has material basis in homozygous or compound heterozygous mutations in the SLC38A3 gene on chromosome 3p21.

Identifier: DOID:0070388
Synonyms: DEE102; early infantile epileptic encephalopathy 102
Parent terms: is a autosomal recessive disease; is a developmental and epileptic encephalopathy
Evidence codes: IEA electronic annotation

Associated genes (1):
- slc38a3 (solute carrier family 38 member 3): implicated via orthology, IEA based on SLC38A3 (Hsa)
